Organism: Homo sapiens
Source: GenCC gene-disease validity submissions

Genes (1):
- MYRF (myelin regulatory factor): strong (autosomal dominant, G2P) PMID:31172260

Disease: hyperopia
Identifier: MONDO:0004891
